Organism: Mus musculus
Source: miEAA, GO Annotations indirect mature

microRNAs (8):
mmu-miR-466p-3p, mmu-miR-410-3p, mmu-miR-5098, mmu-miR-466b-3p, mmu-miR-466c-3p, mmu-miR-344d-3p, mmu-miR-344e-3p, mmu-miR-17-5p

microRNA set: complement activation, classical pathway (GO:0006958)
